Organism: Homo sapiens
Source: Harmonizome dataset Pathway Commons Protein-Protein Interactions
Set type: interacting protein
Association: protein-protein associations from low-throughput or high-throughput protein-protein interaction data
Measurement: association by data aggregation

Genes (807):
RFX7, RPS26, MAP1A, POLG, ANXA11, CAPZA1, RPS3A, BAIAP2L1, RPL12, PPA2, APOL2, PHF20, MYL1, MCCC2, RHOG, DNAJB12, UBTF, KIF5A, MYH13, WNK4, NAIP, CDC26, RPS4X, RUNX2, PHLDA3,
SMTN, CLTC, FLNC, RPP30, DDX47, FOXC2, RFC2, INSM1, LOX, MYH7B, MATN4, EEF2, PIK3R2, ERP44, PADI2, ATP5PO, SRRM2, NAV3, BAZ1A, GPR158, JUN, MRPS22, PPIP5K2, PRR11, AP3B1,
DPM1, ACTN1, PLA2G4A, MYH9, RPL14, RPS5, KIF5B, PPP4C, TP53, IGHA1, SHROOM3, FAF2, SPOUT1, TUBB6, RPS18, CD46, POLD1, SACS, HOXA10, PCBP2, RACK1, DIP2B, SLFN5, ZBTB18, ALPK3,
SMN2, H2AZ1, CTSD, CTR9, AP1G2, ACTN4, SLC25A11, FEN1, ECT2, YAF2, COQ8A, PLXNB2, ILK, POLR3A, SSR4, SUCLG1, LAS1L, ARFGAP1, SEC16A, FMR1, RPL3, SBNO2, SEPTIN11, PDHA2, ABO,
DHX58, COPZ1, CDK5RAP2, LCN12, ILF3, UBA52, BCLAF1, USP48, DHX16, RPL26L1, HK1, ZC3H18, TOR1AIP1, PPP1CA, TNR, CCM2L, CHMP5, CHUK, SEPTIN9, RAB8A, SEPTIN2, SNRPF, LDHB, TPH1, LDHA,
NUDC, TDG, MRTFA, PHF6, PIK3R1, HCFC2, CDC42EP1, DENND6B, CAND1, NRDC, IST1, ST6GALNAC6, MAP3K5, ATP2A2, CAVIN3, ARID5B, PTBP1, PFKM, KHSRP, SUMO2, CDK2, DNAH8, CHMP2B, PLBD1, IKBKG,
MYO1B, TNFRSF18, LAMP2, CNN2, ATP5F1C, SEC11C, CCT3, ZNF106, RABL6, FRMD6, UBASH3B, VTA1, LGALS1, PSMD2, ITGA2, RPL18A, YME1L1, TTC21B, HSPA1B, MMS19, CHMP3, ARG1, TEX2, POP4, CFL1,
CNTRL, BANF1, TRABD2A, SPTAN1, LAMB1, SMAP1, EZR, H2BC12L, RPS27, USP9Y, H4C6, EEF1G, NUP160, UBR3, MOGS, ETV6, EP400, ANLN, RPS25, LRRK2, TUFM, GET3, NUP98, SGO2, MUC5AC,
RPL7A, IMMT, RANGAP1, CENPV, GFPT1, SRP72, DDX51, MRPS15, ARF4, MITD1, FTH1, CEP170, CNOT4, RUNX1, RPL36AL, RAB5C, RBFOX2, ZNF638, EXOSC4, C4A, TPD52, CD44, MCF2L2, PITPNB, ZNF512B,
H2AC4, DNAJA1, NCOR1, PRKAR1B, RFC1, MARCKS, ANXA7, CD9, SRP14, CIAO1, DPM3, ZNF703, MAP7D1, ARHGEF7, ABCB1, DYNC1LI1, CALD1, OTUD4, ITGB4, VPS4B, RRP1B, PLEC, ACSM2B, DUSP15, NKRF,
DBN1, DOK6, TRRAP, ALDH8A1, FXR2, MYH7, ITGAL, RPS14, PHACTR4, SLC25A10, ATP6V0A1, EFTUD2, MTHFD2, INPPL1, CDC42BPB, RPS23, GSK3B, KALRN, PDS5B, RPS11, AIFM1, CCT5, SHE, FZR1, HACD3,
CD81, TNS2, CPNE1, SIPA1L3, ATP6V1E1, DIAPH1, HLA-B, PSMD5, PURB, GCC2, CSE1L, DYNLRB1, LIMA1, LAMP1, RALGAPA1, POM121, RPL23, CAD, CGN, HIRA, PRKCD, RAB22A, ANXA1, CNTN5, MARCKSL1,
PSMC6, PTCD3, CSK, SENP3, CBL, PML, CLDN3, TMEM192, PHB1, MAP3K1, ACTR1A, IQGAP3, ACLY, RPLP0, FTSJ3, ADAMTS20, BAHCC1, MYL6, RPS16, CHMP4B, RAB7A, AKAP8, PPP2R3B, RBM28, MAGED2,
RPS9, FANCM, DDB1, MYC, ZC3HAV1, CRK, RFC4, MIDEAS, PKP4, FBXO25, CALCOCO2, ZNF354B, SHANK2, CBFB, RHOC, MYBBP1A, PRPF6, TNPO1, CWC15, PLOD2, PELP1, PRRC1, EIF2A, GGH, MSH2,
SHC1, SSRP1, HNRNPCL1, XYLT1, S100A9, CLEC11A, NAP1L4, PTGS2, PYCR1, HNRNPH3, NFIL3, ACTC1, HNRNPC, NCOA3, PFKP, CKAP5, GEMIN5, TPP1, BPTF, TXN, ABCA9, VPS41, UQCRFS1, KPNB1, RIPK3,
PAN2, NCOR2, TUBA1A, GNB1, SPATA31H1, ITGB1, DNM2, ATM, SLC25A1, GET4, LUZP1, HOXB5, MX1, MLLT1, COPB1, SF3B2, RPL17, TBL2, FOSL2, RPS17, PKP3, PREX2, ZNF541, LBR, CSF1,
PPP1R9B, ITGA6, RPS19, SDHA, ACACA, HLA-A, EPB41L2, ATP6V1B2, ARF5, TRPM1, PTPN23, NOP56, ZNF586, NTPCR, SURF6, ABCE1, SPTBN2, DOCK5, ATP6V1C1, RAB5B, MFHAS1, RAC1, NUP133, ELP1, TRAPPC3,
ATP6V1A, MTRF1, ZFR, DDX3X, LGALS7B, RAB11FIP5, SIRT7, ARID4B, SUCLG2, SAMD9L, NPC1L1, ATP5F1A, WDR5, MDC1, ZZEF1, SPTA1, AHNAK, MAST4, RPS7, SOS1, RDX, LRRC57, ZFHX3, DNAJC13, RBM14,
HSPB1, PSMD6, SETX, SNX19, FN1, IFIT5, IPO7, NCLN, AP1B1, SMC6, BRWD1, STX7, ANXA4, GTF3C4, PTPN12, PGM3, TFRC, VSNL1, WASF2, ZC3H7B, TUBA4A, COX6C, THOC1, TMPRSS11A, STOM,
NACA, MYO1C, RPS4Y1, MED17, ADNP, DENND3, CSMD2, GTF3C2, SLK, SEPTIN7, AP3D1, EPC1, PGD, GTF2I, MYLK2, FZD10, SF3B3, KARS1, GTF3C5, RPL23A, ESR2, LRRC47, WASHC3, ARF1, MYL12B,
MED12L, CHMP1A, SERPINH1, WASHC4, SH3RF1, MYOF, WDFY3, VTI1B, BICRA, H2BC14, NDUFB4, NRIP1, NCSTN, MUC3A, PKM, GNL3, CKAP4, EXOSC1, ZNF740, ATP6V1D, ZSWIM9, MAP4, LBX2, DNAJC5, PRRC2A,
FLNA, GTF3C3, CALML5, CYP2U1, MCM3, NPTX2, AP2A2, G3BP1, LRRC59, RPS27L, XKRX, AGPAT1, RPRD1B, H3-3A, TMOD3, RRAS, OBSCN, AIFM2, COIL, SRP54, USP10, COPE, LRRFIP1, SDF4, MYL12A,
VPS4A, WDR18, MAGI1, CDC42, RBM39, CHMP1B, CD63, STAU1, ITGA3, H1-1, MAGEB10, RRP12, RAB35, PALD1, SUMO3, VAMP7, TUBB3, EIF3L, HSPA8, NEFH, PPRC1, ADD1, DDX50, MAP3K3, HELLS,
CFAP91, CLSTN1, NUP107, CUL1, DNAJA2, RIPK2, RPL13, PFKL, SQOR, CTBP1, RAD50, MCTP2, KANK2, RO60, FASTKD1, SLC25A4, PIP, SAR1B, HSD17B4, ABCA1, AP3S1, RBFA, PWP1, DOCK1, CLINT1,
ACSL5, EML4, PURA, MYO18A, SNRPD2, RBM10, H2AC19, ELFN1, PSMC1, RPS20, LACTB, ZBTB40, USP9X, RPS21, ETV3, KIF2A, POLR1E, EXOSC10, TENM2, KIF20B, CDK1, KCNG3, ACTA1, CACNA1G, MYH14,
CYFIP2, USP36, GABRR1, PSTPIP2, TRIM28, PRG4, CPSF2, RPS2, NRF1, AHNAK2, FERMT3, RALB, LRP1B, SAMHD1, ACTG1, FLNB, ESR1, SEMG2, SNX2, UBE3C, RIMS2, RAB21, RAC2, IL1B, HNRNPH2,
CDV3, RAB5A, PITX2, ATP6V1G1, MYL6B, OPHN1, GBA1, SCARB2, SLC25A6, RPS15A, ARAP1, SLC25A5, MYO3B, SERPINA3, VAMP8, IQGAP1, KIAA0319, MIB1, IGKC, CROCC, MRPL14, MED1, BZW1, PDLIM4, TSC22D1,
UBN1, WASF1, CPT1A, DACT1, S100A11, NPR1, RPRD2, TRAP1, RRP1, EPS15L1, AP2M1, DSC1, MCM4, SPTLC1, LAMTOR1, AP4B1, AKR7A2, ABRA, RPL10A, ACTR1B, TUBG1, NAT1, PELO, PCNA, CNOT11,
MAX, HADHB, DIRAS2, FARSA, IGF2BP2, FAM117B, KMT2A, UBA1, GRB2, CHAF1B, EHHADH, WASHC2C, IPO5, GSN, RPS13, PLEKHH1, FLOT1, AP2B1, RPL19, TAF2, SARNP, RAB11A, RAB1A, GBE1, RAG1,
ZFP91, RPS3, AJAP1, FRMPD4, TACSTD2, RRM1, AP2A1, TRAK1, MSN, SYNE1, RPL29, CEP55, DDX24, WIPF1, CNP, MYH4, RPL11, AFG3L2, NOLC1, VMAC, UBC, COPG2, LDHAL6A, PSMA3, STX8,
NEBL, HNRNPR, BRD10, ATP6V1B1, ACTB, MSH5, SFXN1, NUCLEOLIN, SLC25A22, NAA15, RPL7, MRGBP, PSMD12, RPS8, NOMO2, ACACB, PTGFRN, YWHAE, MAP3K7, CYBA, TMEM131L, MKI67, STX3, ERBIN, SMARCA5,
IL16, SMYD4, IQGAP2, DIS3, TM9SF1, STK31, ANXA6, EPB41, KLF10, PYGB, KIF12, PFDN2, MED4, PAXIP1, LIMS1, ARPC3, SPTBN1, PARP2, CST4, BUB1, DDX5, QPCTL, SORBS1, SLC35F6, CAMK2G,
SRP68, AGK, H2BC3, RPL24, CYFIP1, NAT10, ATP6V1H

Gene list: MYO1D
myosin ID.  (NCBI Entrez Gene Database, 4642)
Link: http://www.ncbi.nlm.nih.gov/gene/4642
